lung non-small cell carcinoma
Danio rerio, Alliance of Genome Resources disease annotations

A lung carcinoma that is characterized as any type of epithelial lung cancer other than small cell lung carcinoma.

Identifier: DOID:3908
Synonyms: non-small cell lung cancer; nonsmall cell lung cancer; non-small-cell lung carcinomas; NSCLC
Parent terms: is a bronchus carcinoma; is a lung carcinoma
Child terms with annotated genes: lung non-squamous non-small cell carcinoma (1); lung squamous cell carcinoma (67); lung adenocarcinoma (200); lung large cell carcinoma (3)
Evidence codes: IEA electronic annotation

Associated genes (356):
- mir223: marker via orthology, IEA based on MIR223 (Hsa) | implicated via orthology, IEA based on MIR223 (Hsa)
- hs3st2: implicated via orthology, IEA based on HS3ST2 (Hsa)
- tlr9: marker via orthology, IEA based on TLR9 (Hsa)
- abcb4: implicated via orthology, IEA based on ABCB1 (Hsa)
- slc3a2b: marker via orthology, IEA based on SLC3A2 (Hsa) | implicated via orthology, IEA based on SLC3A2 (Hsa)
- bbc3: marker via orthology, IEA based on BBC3 (Hsa)
- kdm2aa: marker via orthology, IEA based on KDM2A (Hsa) | implicated via orthology, IEA based on KDM2A (Hsa)
- foxl2b: implicated via orthology, IEA based on FOXL2 (Hsa)
- lrp1ba: implicated via orthology, IEA based on LRP1B (Hsa)
- runx3: implicated via orthology, IEA based on RUNX3 (Hsa)
- cdaa: implicated via orthology, IEA based on CDA (Hsa)
- zgc:103601 (zgc:103601): implicated via orthology, IEA based on NAT1 (Hsa)
- kmt2d: implicated via orthology, IEA based on KMT2D (Hsa)
- badb: implicated via orthology, IEA based on BAD (Hsa)
- manf: implicated via orthology, IEA based on MANF (Hsa)
- acvr1ba: implicated via orthology, IEA based on ACVR1B (Hsa)
- lamc2: marker via orthology, IEA based on LAMC2 (Hsa)
- dpp4: marker via orthology, IEA based on FAP (Hsa)
- prkcba: implicated via orthology, IEA based on PRKCB (Hsa)
- tp73: implicated via orthology, IEA based on TP73 (Hsa)
- jak2a: implicated via orthology, IEA based on JAK2 (Hsa)
- foxp1a: marker via orthology, IEA based on FOXP1 (Hsa)
- kdm6a: implicated via orthology, IEA based on KDM6A (Hsa)
- nqo1 (NAD(P)H dehydrogenase, quinone 1): implicated via orthology, IEA based on NQO1 (Hsa)
- mier3b: marker via orthology, IEA based on MIER3 (Hsa)
- ccnd2a: marker via orthology, IEA based on CCND2 (Hsa)
- dre-mir-21-2: marker via orthology, IEA based on MIR21 (Hsa)
- fbxo11a: implicated via orthology, IEA based on FBXO11 (Hsa)
- mcl1b: implicated via orthology, IEA based on MCL1 (Hsa) | marker via orthology, IEA based on MCL1 (Hsa)
- ubr5: marker via orthology, IEA based on UBR5 (Hsa)
- socs1b: marker via orthology, IEA based on SOCS1 (Hsa)
- adam28: implicated via orthology, IEA based on ADAM28 (Hsa)
- tubb4bb: implicated via orthology, IEA based on TUB2 (Sce)
- lepa: marker via orthology, IEA based on LEP (Hsa)
- srsf2b: marker via orthology, IEA based on SRSF2 (Hsa)
- junbb: marker via orthology, IEA based on JUNB (Hsa)
- akt1: marker via orthology, IEA based on AKT1 (Hsa)
- tnfb: marker via orthology, IEA based on LTA (Hsa), TNF (Hsa) | implicated via orthology, IEA based on TNF (Hsa)
- fat1a: implicated via orthology, IEA based on FAT1 (Hsa)
- ireb2: marker via orthology, IEA based on IREB2 (Hsa)
- nf1b (neurofibromin 1b): marker via orthology, IEA based on NF1 (Hsa)
- itgb1a: marker via orthology, IEA based on ITGB1 (Hsa)
- fgfr1a: implicated via orthology, IEA based on FGFR1 (Hsa)
- fosl2l: marker via orthology, IEA based on FOSL2 (Hsa)
- thbd: marker via orthology, IEA based on THBD (Hsa)
- cxcr4a: marker via orthology, IEA based on CXCR4 (Hsa)
- tymp (thymidine phosphorylase): implicated via orthology, IEA based on TYMP (Hsa)
- il1fma: implicated via orthology, IEA based on IL1RN (Hsa)
- mif: marker via orthology, IEA based on MIF (Hsa)
- mmp9: marker via orthology, IEA based on MMP9 (Hsa)
- casp9: marker via orthology, IEA based on CASP9 (Hsa)
- cycsa: marker via orthology, IEA based on CYCS (Hsa) | implicated via orthology, IEA based on CYCS (Hsa)
- casp6b.1: marker via orthology, IEA based on CASP6 (Hsa)
- baxb: marker via orthology, IEA based on BAX (Hsa)
- hnrnpa1b: marker via orthology, IEA based on HNRNPA1 (Hsa)
- iqsec1a: marker via orthology, IEA based on IQSEC1 (Hsa)
- runx1: marker via orthology, IEA based on RUNX1 (Hsa)
- tent5ab: implicated via orthology, IEA based on TENT5A (Hsa)
- prkaa1: marker via orthology, IEA based on PRKAA1 (Hsa)
- csf1rb: marker via orthology, IEA based on CSF1R (Hsa) | implicated via orthology, IEA based on CSF1R (Hsa)
- met: marker via orthology, IEA based on MET (Hsa)
- raraa: implicated via orthology, IEA based on RARB (Hsa)
- map2k4b: implicated via orthology, IEA based on MAP2K4 (Hsa)
- prkcbb: implicated via orthology, IEA based on PRKCB (Hsa)
- esr1: implicated via orthology, IEA based on ESR1 (Hsa)
- pdpk1b: marker via orthology, IEA based on PDPK1 (Hsa)
- itgb3a (integrin subunit beta 3a): marker via orthology, IEA based on ITGB3 (Hsa)
- chrna3: implicated via orthology, IEA based on CHRNA3 (Hsa)
- arpc5b: marker via orthology, IEA based on ARPC5 (Hsa)
- prnpa: marker via orthology, IEA based on PRNP (Hsa)
- ccnd1: marker via orthology, IEA based on CCND1 (Hsa) | implicated via orthology, IEA based on CCND1 (Hsa)
- cdkn1a: marker via orthology, IEA based on CDKN1A (Hsa)
- ugt1b3: implicated via orthology, IEA based on UGT1A1 (Hsa)
- idh2: implicated via orthology, IEA based on IDH2 (Hsa)
- robo1: marker via orthology, IEA based on Robo1 (Rno)
- mki67: marker via orthology, IEA based on MKI67 (Hsa)
- axin1: marker via orthology, IEA based on AXIN1 (Hsa)
- gc: implicated via orthology, IEA based on GC (Hsa)
- mir196c: implicated via orthology, IEA based on MIR196A2 (Hsa)
- htra1b: marker via orthology, IEA based on HTRA1 (Hsa)
- cdab: implicated via orthology, IEA based on CDA (Hsa)
- icam3: marker via orthology, IEA based on ICAM1 (Hsa)
- ugt1a5 (UDP glucuronosyltransferase 1 family, polypeptide A5): implicated via orthology, IEA based on UGT1A1 (Hsa)
- sox4a: marker via orthology, IEA based on SOX4 (Hsa)
- cux1a: marker via orthology, IEA based on CUX1 (Hsa)
- apaf1: marker via orthology, IEA based on APAF1 (Hsa)
- jak2b: implicated via orthology, IEA based on JAK2 (Hsa)
- chrnb5a: implicated via orthology, IEA based on CHRNB4 (Hsa)
- ptenb: implicated via orthology, IEA based on PTEN (Hsa)
- irf1a: implicated via orthology, IEA based on IRF1 (Hsa)
- diabloa: marker via orthology, IEA based on DIABLO (Hsa)
- nr3c1: marker via orthology, IEA based on NR3C1 (Hsa)
- htra1a (HtrA serine peptidase 1a): marker via orthology, IEA based on HTRA1 (Hsa)
- irs4a: marker via orthology, IEA based on IRS4 (Hsa)
- runx2b: implicated via orthology, IEA based on RUNX2 (Hsa)
- sox4b: marker via orthology, IEA based on SOX4 (Hsa)
- foxa2: marker via orthology, IEA based on FOXA2 (Hsa)
- ddr1: implicated via orthology, IEA based on DDR1 (Hsa)
- srsf2a: marker via orthology, IEA based on SRSF2 (Hsa)
- epas1a: implicated via orthology, IEA based on EPAS1 (Hsa)
- ehf: implicated via orthology, IEA based on EHF (Hsa)
- nfkb1: implicated via orthology, IEA based on NFKB1 (Hsa) | marker via orthology, IEA based on NFKB1 (Hsa)
- casp7: implicated via orthology, IEA based on CASP7 (Hsa)
- fgfr4: implicated via orthology, IEA based on FGFR4 (Hsa) | marker via orthology, IEA based on FGFR4 (Hsa)
- tk1: marker via orthology, IEA based on TK1 (Hsa)
- stat5a (signal transducer and activator of transcription 5a): marker via orthology, IEA based on STAT5B (Hsa)
- hsp70l: implicated via orthology, IEA based on HSPA1B (Hsa)
- arpc5a: marker via orthology, IEA based on ARPC5 (Hsa)
- top2a: marker via orthology, IEA based on TOP2A (Hsa) | implicated via orthology, IEA based on TOP2A (Hsa)
- nrp1a: implicated via orthology, IEA based on NRP1 (Hsa)
- fat1b: implicated via orthology, IEA based on FAT1 (Hsa)
- itgb3b: marker via orthology, IEA based on ITGB3 (Hsa)
- ugt1b4: implicated via orthology, IEA based on UGT1A1 (Hsa)
- sftpbb: implicated via orthology, IEA based on SFTPB (Hsa)
- rrm2: marker via orthology, IEA based on RRM2 (Hsa)
- ephx1: marker via orthology, IEA based on EPHX1 (Hsa)
- clptm1l: implicated via orthology, IEA based on CLPTM1L (Hsa)
- si:rp71-1f1.5: implicated via orthology, IEA based on NAT1 (Hsa)
- calr: marker via orthology, IEA based on CALR (Hsa)
- spp1: implicated via orthology, IEA based on SPP1 (Hsa)
- zfhx3b: marker via orthology, IEA based on ZFHX3 (Hsa)
- bag6l: implicated via orthology, IEA based on BAG6 (Hsa)
- slc3a2a: marker via orthology, IEA based on SLC3A2 (Hsa) | implicated via orthology, IEA based on SLC3A2 (Hsa)
- eef2l2 (eukaryotic translation elongation factor 2, like 2): marker via orthology, IEA based on EEF2 (Hsa)
- hsp70.3: implicated via orthology, IEA based on HSPA1B (Hsa)
- mlh1: marker via orthology, IEA based on MLH1 (Hsa)
- ugt1a4: implicated via orthology, IEA based on UGT1A1 (Hsa)
- ptgs2b: implicated via orthology, IEA based on PTGS2 (Hsa)
- pdpk1a: marker via orthology, IEA based on PDPK1 (Hsa)
- paox: implicated via orthology, IEA based on PAOX (Hsa)
- stim1a: marker via orthology, IEA based on STIM1 (Hsa)
- smarca4a: implicated via orthology, IEA based on SMARCA4 (Hsa)
- ddr2a: marker via orthology, IEA based on DDR2 (Hsa)
- zfhx3a: marker via orthology, IEA based on ZFHX3 (Hsa)
- tubb4bl: implicated via orthology, IEA based on TUB2 (Sce)
- casp3a: implicated via orthology, IEA based on CASP3 (Hsa)
- rad21a: implicated via orthology, IEA based on RAD21 (Hsa)
- gstp1.1: implicated via orthology, IEA based on GSTP1 (Hsa)
- zgc:103586: implicated via orthology, IEA based on CDA (Hsa)
- kmt2cb: implicated via orthology, IEA based on KMT2C (Hsa)
- eef2a.1: marker via orthology, IEA based on EEF2 (Hsa)
- hnrnpa1a: marker via orthology, IEA based on HNRNPA1 (Hsa)
- fosl2 (FOS like 2, AP-1 transcription factor subunit): marker via orthology, IEA based on FOSL2 (Hsa)
- kdm5a: marker via orthology, IEA based on KDM5A (Hsa)
- smad3a: marker via orthology, IEA based on SMAD3 (Hsa)
- dnmt1: implicated via orthology, IEA based on DNMT1 (Hsa)
- serpinf1: marker via orthology, IEA based on SERPINF1 (Hsa)
- rad52: implicated via orthology, IEA based on RAD52 (Hsa)
- acvr1bb: implicated via orthology, IEA based on ACVR1B (Hsa)
- pecam1a: marker via orthology, IEA based on PECAM1 (Hsa)
- rxrga (retinoid x receptor, gamma a): implicated via orthology, IEA based on RXRG (Hsa)
- prdm14: implicated via orthology, IEA based on PRDM14 (Hsa) | marker via orthology, IEA based on PRDM14 (Hsa)
- ddr2b: marker via orthology, IEA based on DDR2 (Hsa)
- epas1b: implicated via orthology, IEA based on EPAS1 (Hsa)
- eef2a.2: marker via orthology, IEA based on EEF2 (Hsa)
- srsf1a (serine and arginine rich splicing factor 1a): marker via orthology, IEA based on SRSF1 (Hsa)
- lrp1bb: implicated via orthology, IEA based on LRP1B (Hsa)
- myd88: implicated via orthology, IEA based on MYD88 (Hsa) | marker via orthology, IEA based on MYD88 (Hsa)
- fh: implicated via orthology, IEA based on FH (Hsa)
- mir196a-1: implicated via orthology, IEA based on MIR196A2 (Hsa)
- ctdspla: marker via orthology, IEA based on CTDSPL (Hsa)
- birc2: implicated via orthology, IEA based on BIRC3 (Hsa) | marker via orthology, IEA based on BIRC2 (Hsa), BIRC3 (Hsa)
- ercc3 (ERCC excision repair 3, TFIIH core complex helicase subunit): implicated via orthology, IEA based on ERCC3 (Hsa)
- ercc6: implicated via orthology, IEA based on ERCC6 (Hsa)
- casp6a: marker via orthology, IEA based on CASP6 (Hsa)
- cux1b (cut like homeobox 1b): marker via orthology, IEA based on CUX1 (Hsa)
- nf1a: marker via orthology, IEA based on NF1 (Hsa)
- chrna5: implicated via orthology, IEA based on CHRNA5 (Hsa)
- slc67a1: marker via orthology, IEA based on SLC67A1 (Hsa)
- cdkn1bb: marker via orthology, IEA based on CDKN1B (Hsa)
- ctdsplb: marker via orthology, IEA based on CTDSPL (Hsa)
- plcg1: implicated via orthology, IEA based on PLCG1 (Hsa)
- nsd2: implicated via orthology, IEA based on NSD2 (Hsa)
- cdk4: implicated via orthology, IEA based on CDK4 (Hsa) | marker via orthology, IEA based on CDK4 (Hsa)
- cdh13: implicated via orthology, IEA based on CDH13 (Hsa)
- ncaph: marker via orthology, IEA based on NCAPH (Hsa)
- bag6: implicated via orthology, IEA based on BAG6 (Hsa)
- prex2: marker via orthology, IEA based on PREX2 (Hsa)
- casp6b.2: marker via orthology, IEA based on CASP6 (Hsa)
- nuf2: marker via orthology, IEA based on NUF2 (Hsa)
- foxl2a: implicated via orthology, IEA based on FOXL2 (Hsa)
- zgc:158423: marker via orthology, IEA based on SLC3A2 (Hsa) | implicated via orthology, IEA based on SLC3A2 (Hsa)
- fap: marker via orthology, IEA based on FAP (Hsa)
- map2k4a: implicated via orthology, IEA based on MAP2K4 (Hsa)
- cycsb: marker via orthology, IEA based on CYCS (Hsa) | implicated via orthology, IEA based on CYCS (Hsa)
- fgfr1b: implicated via orthology, IEA based on FGFR1 (Hsa)
- plaub: implicated via orthology, IEA based on PLAU (Hsa)
- hif1aa: implicated via orthology, IEA based on HIF1A (Hsa)
- jak1: implicated via orthology, IEA based on JAK1 (Hsa)
- gnaq: marker via orthology, IEA based on GNAQ (Hsa)
- fgf9: marker via orthology, IEA based on FGF9 (Hsa)
- e2f1: marker via orthology, IEA based on E2F1 (Hsa) | implicated via orthology, IEA based on E2F1 (Hsa)
- socs1a: marker via orthology, IEA based on SOCS1 (Hsa)
- rassf1: implicated via orthology, IEA based on RASSF1 (Hsa)
- mmp2: marker via orthology, IEA based on MMP2 (Hsa)
- tnfrsf1a: marker via orthology, IEA based on TNFRSF1A (Hsa) | implicated via orthology, IEA based on TNFRSF1A (Hsa)
- ezh2: marker via orthology, IEA based on EZH2 (Hsa)
- iqsec1b: marker via orthology, IEA based on IQSEC1 (Hsa)
- nrp1b: implicated via orthology, IEA based on NRP1 (Hsa)
- ada: marker via orthology, IEA based on ADA (Hsa)
- sftpba: implicated via orthology, IEA based on SFTPB (Hsa)
- jmjd6 (jumonji domain containing 6, arginine demethylase and lysine hydroxylase): implicated via orthology, IEA based on JMJD6 (Hsa)
- vegfab: marker via orthology, IEA based on VEGFA (Hsa)
- il7r (interleukin 7 receptor): marker via orthology, IEA based on IL7R (Hsa) | implicated via orthology, IEA based on IL7R (Hsa)
- tubb2b: implicated via orthology, IEA based on TUB2 (Sce)
- rad21b: implicated via orthology, IEA based on RAD21 (Hsa)
- slc7a5: marker via orthology, IEA based on SLC7A5 (Hsa)
- eif4ebp1: marker via orthology, IEA based on EIF4EBP1 (Hsa)
- ugt1b2: implicated via orthology, IEA based on UGT1A1 (Hsa)
- kdm6al: implicated via orthology, IEA based on KDM6A (Hsa)
- egr1: marker via orthology, IEA based on EGR1 (Hsa)
- ercc2: implicated via orthology, IEA based on ERCC2 (Hsa)
- xrcc1: implicated via orthology, IEA based on XRCC1 (Hsa)
- ptges: marker via orthology, IEA based on PTGES (Hsa)
- kdm3b: marker via orthology, IEA based on KDM3B (Hsa)
- abcc2: implicated via orthology, IEA based on ABCC2 (Hsa)
- sirt1: marker via orthology, IEA based on SIRT1 (Hsa)
- si:dkey-78a14.4: implicated via orthology, IEA based on NAT1 (Hsa)
- tet2: implicated via orthology, IEA based on TET2 (Hsa)
- tp53: marker via orthology, IEA based on TP53 (Hsa)
- xpo1b: implicated via orthology, IEA based on XPO1 (Hsa)
- bcl11aa: marker via orthology, IEA based on BCL11A (Hsa)
- hsp70.1: implicated via orthology, IEA based on HSPA1B (Hsa)
- stat5b: marker via orthology, IEA based on STAT5B (Hsa)
- xpo1a: implicated via orthology, IEA based on XPO1 (Hsa)
- diablob: marker via orthology, IEA based on DIABLO (Hsa)
- ttr: marker via orthology, IEA based on TTR (Hsa)
- cblb: implicated via orthology, IEA based on CBLB (Hsa)
- l1cama: marker via orthology, IEA based on L1CAM (Hsa)
- tent5aa: implicated via orthology, IEA based on TENT5A (Hsa)
- brd7: marker via orthology, IEA based on BRD7 (Hsa)
- cbl: implicated via orthology, IEA based on CBL (Hsa)
- irf1b: implicated via orthology, IEA based on IRF1 (Hsa)
- rarab: implicated via orthology, IEA based on RARB (Hsa)
- ptprb: implicated via orthology, IEA based on PTPRB (Hsa) | marker via orthology, IEA based on PTPRB (Hsa)
- cttn: marker via orthology, IEA based on CTTN (Hsa)
- sdhc: implicated via orthology, IEA based on SDHC (Hsa)
- akt3a: marker via orthology, IEA based on AKT3 (Hsa)
- mir146a: marker via orthology, IEA based on MIR146A (Hsa)
- rrm1: marker via orthology, IEA based on RRM1 (Hsa)
- ptgs2a: implicated via orthology, IEA based on PTGS2 (Hsa)
- zgc:65894: implicated via orthology, IEA based on TUB2 (Sce)
- vdrb: implicated via orthology, IEA based on VDR (Hsa)
- wrap53: implicated via orthology, IEA based on WRAP53 (Hsa)
- arid1ab: implicated via orthology, IEA based on ARID1A (Hsa) | marker via orthology, IEA based on ARID1A (Hsa)
- nf2a: marker via orthology, IEA based on NF2 (Hsa)
- ugt1b1 (UDP glucuronosyltransferase 1 family, polypeptide B1): implicated via orthology, IEA based on UGT1A1 (Hsa)
- bambib: marker via orthology, IEA based on BAMBI (Hsa)
- nf2b: marker via orthology, IEA based on NF2 (Hsa)
- bada: implicated via orthology, IEA based on BAD (Hsa)
- pole: implicated via orthology, IEA based on POLE (Hsa)
- ugt1b5: implicated via orthology, IEA based on UGT1A1 (Hsa)
- stim1b: marker via orthology, IEA based on STIM1 (Hsa)
- junba (JunB proto-oncogene, AP-1 transcription factor subunit a): marker via orthology, IEA based on JUNB (Hsa)
- map2k7: implicated via orthology, IEA based on MAP2K7 (Hsa)
- ncoa2: implicated via orthology, IEA based on NCOA2 (Hsa)
- roraa: implicated via orthology, IEA based on RORA (Hsa)
- erbb3b: marker via orthology, IEA based on ERBB3 (Hsa) | implicated via orthology, IEA based on ERBB3 (Hsa)
- casp3b: implicated via orthology, IEA based on CASP3 (Hsa)
- e2f3: implicated via orthology, IEA based on E2F3 (Hsa)
- map3k8: marker via orthology, IEA based on MAP3K8 (Hsa)
- egfra: implicated via orthology, IEA based on EGFR (Hsa) | marker via orthology, IEA based on EGFR (Hsa)
- bambia (BMP and activin membrane bound inhibitor a): marker via orthology, IEA based on BAMBI (Hsa)
- ercc1: marker via orthology, IEA based on ERCC1 (Hsa)
- bcorl1: marker via orthology, IEA based on BCORL1 (Hsa)
- kdm2ab: implicated via orthology, IEA based on KDM2A (Hsa) | marker via orthology, IEA based on KDM2A (Hsa)
- mcl1a: implicated via orthology, IEA based on MCL1 (Hsa) | marker via orthology, IEA based on MCL1 (Hsa)
- srsf1b: marker via orthology, IEA based on SRSF1 (Hsa)
- cmpk1: implicated via orthology, IEA based on CMPK1 (Hsa)
- hdac3: implicated via orthology, IEA based on HDAC3 (Hsa)
- ercc5: implicated via orthology, IEA based on ERCC5 (Hsa)
- il1b: implicated via orthology, IEA based on IL1B (Hsa)
- ccne1: marker via orthology, IEA based on CCNE1 (Hsa)
- rxrgb: implicated via orthology, IEA based on RXRG (Hsa)
- csf1ra: implicated via orthology, IEA based on CSF1R (Hsa) | marker via orthology, IEA based on CSF1R (Hsa)
- msh3: implicated via orthology, IEA based on MSH3 (Hsa)
- msh5: implicated via orthology, IEA based on MSH5 (Hsa)
- l1camb: marker via orthology, IEA based on L1CAM (Hsa)
- calr3a: marker via orthology, IEA based on CALR (Hsa)
- bcl11ab: marker via orthology, IEA based on BCL11A (Hsa)
- cdkn1ba: marker via orthology, IEA based on CDKN1B (Hsa)
- grp: marker via orthology, IEA based on GRP (Hsa)
- ugt1a7: implicated via orthology, IEA based on UGT1A1 (Hsa)
- dab2ipb (DAB2 interacting protein b): marker via orthology, IEA based on DAB2IP (Hsa)
- pecam1b: marker via orthology, IEA based on PECAM1 (Hsa)
- si:dkey-78a14.5: implicated via orthology, IEA based on NAT1 (Hsa)
- tab2: marker via orthology, IEA based on TAB2 (Hsa)
- itgb1b (integrin subunit beta 1b): marker via orthology, IEA based on ITGB1 (Hsa)
- ptena: implicated via orthology, IEA based on PTEN (Hsa)
- stat3: marker via orthology, IEA based on STAT3 (Hsa)
- atm: implicated via orthology, IEA based on ATM (Hsa) | marker via orthology, IEA based on ATM (Hsa)
- mier3a: marker via orthology, IEA based on MIER3 (Hsa)
- pbrm1: implicated via orthology, IEA based on PBRM1 (Hsa)
- zgc:101040: implicated via orthology, IEA based on NAT1 (Hsa)
- gpx1a (glutathione peroxidase 1a): marker via orthology, IEA based on GPX1 (Hsa) | implicated via orthology, IEA based on GPX1 (Hsa)
- lamb3: marker via orthology, IEA based on LAMB3 (Hsa)
- rela: implicated via orthology, IEA based on RELA (Hsa)
- fhit: marker via orthology, IEA based on FHIT (Hsa)
- ikzf2 (IKAROS family zinc finger 2): marker via orthology, IEA based on IKZF2 (Hsa)
- arid1b: implicated via orthology, IEA based on ARID1B (Hsa)
- ugt1b7: implicated via orthology, IEA based on UGT1A1 (Hsa)
- cyp24a1: implicated via orthology, IEA based on CYP24A1 (Hsa) | marker via orthology, IEA based on CYP24A1 (Hsa)
- arid1aa: implicated via orthology, IEA based on ARID1A (Hsa) | marker via orthology, IEA based on ARID1A (Hsa)
- vdra: implicated via orthology, IEA based on VDR (Hsa)
- chrnb4: implicated via orthology, IEA based on CHRNB4 (Hsa)
- rassf5: marker via orthology, IEA based on RASSF5 (Hsa)
- pbrm1l: implicated via orthology, IEA based on PBRM1 (Hsa)
- si:ch211-226m16.2: marker via orthology, IEA based on CHI3L1 (Hsa)
- cdk6: marker via orthology, IEA based on CDK6 (Hsa)
- kat2a: marker via orthology, IEA based on KAT2A (Hsa)
- ndc80: marker via orthology, IEA based on NDC80 (Hsa)
- kmt2ca: implicated via orthology, IEA based on KMT2C (Hsa)
- ephx5: marker via orthology, IEA based on EPHX1 (Hsa)
- gpx1b: marker via orthology, IEA based on GPX1 (Hsa) | implicated via orthology, IEA based on GPX1 (Hsa)
- tubb2: implicated via orthology, IEA based on TUB2 (Sce)
- ccnd2b: marker via orthology, IEA based on CCND2 (Hsa)
- amd1: implicated via orthology, IEA based on AMD1 (Hsa)
- lepb: marker via orthology, IEA based on LEP (Hsa)
- tert (telomerase reverse transcriptase): implicated via orthology, IEA based on TERT (Hsa)
- baxa: marker via orthology, IEA based on BAX (Hsa)
- dre-mir-21-1: marker via orthology, IEA based on MIR21 (Hsa)
- mbl2: implicated via orthology, IEA based on SFTPD (Hsa)
- runx2a: implicated via orthology, IEA based on RUNX2 (Hsa)
- tnfa: marker via orthology, IEA based on LTA (Hsa), TNF (Hsa) | implicated via orthology, IEA based on TNF (Hsa)
- smad3b: marker via orthology, IEA based on SMAD3 (Hsa)
- ca12: implicated via orthology, IEA based on CA12 (Hsa)
- abl1: marker via orthology, IEA based on ABL1 (Hsa)
- egfrb: marker via orthology, IEA based on EGFR (Hsa) | implicated via orthology, IEA based on EGFR (Hsa)
- lta: marker via orthology, IEA based on LTA (Hsa)
- cdkn2: implicated via orthology, IEA based on CDKN2B (Hsa)
- tubb5: implicated via orthology, IEA based on TUB2 (Sce)
- spop: marker via orthology, IEA based on SPOP (Hsa)
- vegfaa: marker via orthology, IEA based on VEGFA (Hsa)
- foxp1b: marker via orthology, IEA based on FOXP1 (Hsa)
- hif1ab: implicated via orthology, IEA based on HIF1A (Hsa)
- dab2ipa: marker via orthology, IEA based on DAB2IP (Hsa)
- ca9: implicated via orthology, IEA based on CA9 (Hsa)
- itga9: marker via orthology, IEA based on ITGA9 (Hsa)
- akt3b (AKT serine/threonine kinase 3b): marker via orthology, IEA based on AKT3 (Hsa)
- rorab: implicated via orthology, IEA based on RORA (Hsa)
- hspa1b: implicated via orthology, IEA based on HSPA1B (Hsa)
- frzb: implicated via orthology, IEA based on FRZB (Hsa)
- sdha: implicated via orthology, IEA based on SDHA (Hsa)
- msh2: implicated via orthology, IEA based on MSH2 (Hsa)
- map3k1: implicated via orthology, IEA based on MAP3K1 (Hsa)
- plaua: implicated via orthology, IEA based on PLAU (Hsa)
- cxcr4b: marker via orthology, IEA based on CXCR4 (Hsa)
- ptprbl: marker via orthology, IEA based on PTPRB (Hsa) | implicated via orthology, IEA based on PTPRB (Hsa)
- erbb3a (erb-b2 receptor tyrosine kinase 3a): marker via orthology, IEA based on ERBB3 (Hsa) | implicated via orthology, IEA based on ERBB3 (Hsa)
- egf: marker via orthology, IEA based on EGF (Hsa)
- kdr: implicated via orthology, IEA based on KDR (Hsa) | marker via orthology, IEA based on KDR (Hsa)
- gstp1.2: implicated via orthology, IEA based on GSTP1 (Hsa)
- eef2b: marker via orthology, IEA based on EEF2 (Hsa)
- tubb4ba: implicated via orthology, IEA based on TUB2 (Sce)
- foxa1: marker via orthology, IEA based on FOXA1 (Hsa)
- fbxo11b: implicated via orthology, IEA based on FBXO11 (Hsa)

Further genes annotated to more specific terms (120):
- abce1 (ATP binding cassette subfamily E member 1)
- akr1a1a (aldo-keto reductase family 1, member A1a (aldehyde reductase))
- akr1a1b (aldo-keto reductase family 1, member A1b (aldehyde reductase))
- alx4a (ALX homeobox 4a)
- alx4b (ALX homeobox 4b)
- ampd1 (adenosine monophosphate deaminase 1 (isoform M))
- anapc2 (anaphase promoting complex subunit 2)
- atrx (ATRX chromatin remodeler)
- axin2 (axin 2 (conductin, axil))
- bhlhe41 (basic helix-loop-helix family, member e41)
- bsg (basigin)
- btk (Bruton tyrosine kinase)
- cadm1a (cell adhesion molecule 1a)
- cadm1b (cell adhesion molecule 1b)
- cbx5 (chromobox 5)
- cbx7a (chromobox 7a)
- cbx7b (chromobox 7b)
- cd44a (CD44 molecule (IN blood group) a)
- cd44b (CD44 molecule (IN blood group) b)
- cdc73 (cell division cycle 73, Paf1/RNA polymerase II complex component, homolog (S. cerevisiae))
- cdh1 (cadherin 1, type 1, E-cadherin (epithelial))
- cdh28 (cadherin 28)
- cdh31 (cadherin 31)
- chd4a (chromodomain helicase DNA binding protein 4a)
- chd4b (chromodomain helicase DNA binding protein 4b)
- col10a1a (collagen, type X, alpha 1a)
- col10a1b (collagen, type X, alpha 1b)
- col6a4a (collagen, type VI, alpha 4a)
- ctnnb1 (catenin beta 1)
- ctnnb2 (catenin, beta 2)
- cyp1b1 (cytochrome P450 family 1 subfamily B member 1)
- daxx (death domain associated protein)
- dnmt3ba (DNA methyltransferase 3 beta, duplicate a)
- dnmt3bb.1 (DNA methyltransferase 3 beta, tandem duplicate b.1)
- dnmt3bb.2 (DNA methyltransferase 3 beta, tandem duplicate b.2)
- dnmt3bb.3 (DNA methyltransferase beta, tandem duplicate b.3)
- dpt (dermatopontin)
- dusp6 (dual specificity phosphatase 6)
- eef2k (eukaryotic elongation factor 2 kinase)
- ehmt2 (euchromatic histone lysine methyltransferase 2)
- emsy (EMSY transcriptional repressor, BRCA2 interacting)
- emx2 (empty spiracles homeobox 2)
- erbb2 (erb-b2 receptor tyrosine kinase 2)
- erbb4a (erb-b2 receptor tyrosine kinase 4a)
- erbb4b (erb-b2 receptor tyrosine kinase 4b)
- ergic3 (ERGIC and golgi 3)
- esco2 (establishment of sister chromatid cohesion N-acetyltransferase 2)
- fas (Fas cell surface death receptor)
- fes (FES proto-oncogene, tyrosine kinase)
- fubp1 (far upstream element binding protein 1)
- fut8a (fucosyltransferase 8a (alpha (1,6) fucosyltransferase))
- fut8b (fucosyltransferase 8b (alpha (1,6) fucosyltransferase))
- gjb8 (gap junction protein beta 8)
- gpx3 (glutathione peroxidase 3)
- gsdmea (gasdermin Ea)
- gsdmeb (gasdermin Eb)
- hoxb7a (homeobox B7a)
- hsp90b1 (heat shock protein 90 beta family member 1)
- idh1 (isocitrate dehydrogenase (NADP(+)) 1)
- igf2r (insulin like growth factor 2 receptor)
- ikzf1 (IKAROS family zinc finger 1 (Ikaros))
- itgam.1 (integrin, alpha M (complement component 3 receptor 3 subunit), tandem duplicate 1)
- itgam.2 (integrin, alpha M (complement component 3 receptor 3 subunit), tandem duplicate 2)
- jun (Jun proto-oncogene, AP-1 transcription factor subunit)
- kras (KRas proto-oncogene, GTPase)
- lect2.1 (leukocyte cell derived chemotaxin 2, tandem duplicate 1)
- lect2.2 (leukocyte cell derived chemotaxin 2, tandem duplicate 2)
- map2k1 (mitogen-activated protein kinase kinase 1)
- map4k4 (mitogen-activated protein kinase kinase kinase kinase 4)
- mhc1uba (major histocompatibility complex class I UBA)
- mhc1uma (major histocompatibility complex class I UMA)
- mhc1zba (major histocompatibility complex class I ZBA)
- mhc1zca (major histocompatibility complex class I ZCA)
- mhc1zda (major histocompatibility complex class I ZDA)
- mhc1zea (major histocompatibility complex class I ZEA)
- mhc1zfa (major histocompatibility complex class I ZFA)
- mhc1zja (major histocompatibility complex class I ZJA)
- mir193b (microRNA 193b)
- mir9-3 (microRNA 9-3)
- myca (MYC proto-oncogene, bHLH transcription factor a)
- mycb (MYC proto-oncogene, bHLH transcription factor b)
- nell2a (neural EGFL like 2a)
- nell2b (neural EGFL like 2b)
- pik3r1 (phosphoinositide-3-kinase, regulatory subunit 1 (alpha))
- plod2 (procollagen-lysine, 2-oxoglutarate 5-dioxygenase 2)
- pou6f1 (POU class 6 homeobox 1)
- prdm1a (PR domain containing 1a, with ZNF domain)
- prdm1b (PR domain containing 1b, with ZNF domain)
- prdm1c (PR domain containing 1c, with ZNF domain)
- ptch1 (patched 1)
- ptger2a (prostaglandin E receptor 2a (subtype EP2))
- ptger2b (prostaglandin E receptor 2b (subtype EP2))
- ptk2aa (protein tyrosine kinase 2aa)
- ptk2ab (protein tyrosine kinase 2ab)
- ptpn13 (protein tyrosine phosphatase non-receptor type 13)
- ptprja (protein tyrosine phosphatase receptor type Ja)
- ptprjb.1 (protein tyrosine phosphatase receptor type Jb, tandem duplicate 1)
- ptprjb.2 (protein tyrosine phosphatase receptor type Jb, tandem duplicate 2)
- rbm10 (RNA binding motif protein 10)
- serpina1 (serpin peptidase inhibitor, clade A (alpha-1 antiproteinase, antitrypsin), member 1)
- serpina1l (serine (or cysteine) proteinase inhibitor, clade A (alpha-1 antiproteinase, antitrypsin), member 1, like)
- serpina7 (serpin peptidase inhibitor, clade A (alpha-1 antiproteinase, antitrypsin), member 7)
- setd2 (SET domain containing 2, histone lysine methyltransferase)
- si:ch211-186e20.7 (si:ch211-186e20.7)
- si:ch73-383l1.1 (si:ch73-383l1.1)
- si:dkey-30c15.12 (si:dkey-30c15.12)
- slc1a5 (solute carrier family 1 member 5)
- snrpb (small nuclear ribonucleoprotein polypeptides B and B1)
- snrpe (small nuclear ribonucleoprotein polypeptide E)
- src (SRC proto-oncogene, non-receptor tyrosine kinase)
- sult1st4 (sulfotransferase family 1, cytosolic sulfotransferase 4)
- syt13 (synaptotagmin XIII)
- tns1a (tensin 1a)
- tns1b (tensin 1b)
- traf4a (tnf receptor-associated factor 4a)
- traf4b (tnf receptor-associated factor 4b)
- xpc (xeroderma pigmentosum, complementation group C)
- zgc:113828 (zgc:113828)
- zgc:174259 (zgc:174259)
- zgc:174260 (zgc:174260)
